# decreased susceptibility to viral infection induced morbidity/mortality

Organism: Mus musculus (genes given as human orthologs)
Source: Harmonizome dataset MPO Gene-Phenotype Associations
Set type: phenotype
Association: gene-phenotype associations from phenotyping studies of knockout mice
Measurement: association by various assays depending on phenotype

reduced likelihood that an organism will display the expected moribund state caused by a viral invasion or from components of or toxins produced by a virus (Mammalian Phenotype Ontology, MP_0009790)

Genes (22):
- CD200R1 (CD200 receptor 1)
- CD274 (CD274 molecule)
- CEACAM1 (CEA cell adhesion molecule 1)
- CXCR3 (C-X-C motif chemokine receptor 3)
- FGL2 (fibrinogen like 2)
- HAVCR2 (hepatitis A virus cellular receptor 2)
- IL1B (interleukin 1 beta)
- JCHAIN (joining chain of multimeric IgA and IgM)
- KHSRP (KH-type splicing regulatory protein)
- KLRK1 (killer cell lectin like receptor K1)
- MMP9 (matrix metallopeptidase 9)
- MX1 (MX dynamin like GTPase 1)
- NCR1 (natural cytotoxicity triggering receptor 1)
- NFKB1 (nuclear factor kappa B subunit 1)
- OASL (2'-5'-oligoadenylate synthetase like)
- PELI3 (pellino E3 ubiquitin protein ligase family member 3)
- PIAS1 (protein inhibitor of activated STAT 1)
- SOCS1 (suppressor of cytokine signaling 1)
- TLR2 (toll like receptor 2)
- TLR3 (toll like receptor 3)
- TNFRSF10A (TNF receptor superfamily member 10a)
- USP21 (ubiquitin specific peptidase 21)

Link: http://www.informatics.jax.org/searches/Phat.cgi?id=MP:0009790
